# Genes needed for lifespan extension by dietary restriction

Organism: Saccharomyces cerevisiae
Source: GenDR

Genes (112):
10533, AAG1, AAT1, ADE4, AFG3, AIM4, AIT1, ALG12, ATG1, ATG10, ATG11, ATG15, ATG16, ATG17, ATG2, ATG5, ATG8, BEM4, CDC25, CYR1, CYT1, DAP2, DBP3, DLT1, ELO3,
ERG3, ERG5, ERG6, FET3, FKH1, FKH2, FRE6, GAD1, GIS1, GPA2, GPR1, GSH1, GTR1, GUP1, GUT2, HAP4, HES1, HHF1, HOR7, HSP104, HSP12, HST1, HST2, HXK2, HXT17,
IPK1, IRE1, ISW2, LAT1, LCB4, MDH1, MDM1, MET17, MET2, MMS22, MSN2, MSN4, NAT4, NDE1, NDE2, NDI1, NFU1, NNT1, NPT1, NYV1, OPT2, PCK1, PEX13, PEX19, PKH2,
PMR1, PNC1, PTC6, PUT3, RAD23, RAD6, RCR2, RGD1, RIM15, RPD3, RPL31A, SCH9, SFA1, SIR2, SLM4, SOD1, SOD2, SRX1, STF2, TCO89, TDH2, TOR1, TSA1, VAM7, VCX1,
VMA13, VMA2, VMA21, VMA5, VMA6, VPS20, VPS21, VPS30, VPS4, VPS8, YHB1, YPT7
